chemical compound accumulation: decreased (carnitine)
Saccharomyces cerevisiae S288C, Saccharomyces Genome Database phenotype annotations

Parent terms: is a chemical compound accumulation: decreased

Genes whose perturbation gives this phenotype (1):
- PEX3 (Pex3p): null, classical genetics, log2 ratio of pex3/WT < −0.2 PMID:41612055
